Organism: Candida tropicalis MYA-3404
Source: Gene Ontology annotations
Aspect: molecular function
Evidence codes: IEA electronic annotation

Genes annotated directly (1):
- CDS1: enables, IEA

GO term: phosphatidate cytidylyltransferase activity
Catalysis of the reaction: CTP + phosphatidate = diphosphate + CDP-diacylglycerol.
Identifier: GO:0004605
Synonyms: CDP-diacylglycerol synthase activity; CDP-diglyceride diphosphorylase activity; CDP-diglyceride pyrophosphorylase activity; CDP-diglyceride synthase activity
Parent terms: is a cytidylyltransferase activity
